Phenotype: metathoracic tarsal bristle longitudinal row
Species: Drosophila melanogaster
Database: FlyBase phenotype annotations (phenotypic class, or the anatomical structure affected)
Description: Any bristle in one of the 8 longitudinal bracted or bractless bristle rows in a metathoracic tarsal segment. Row 1 is at the ventro-posterioventral position, with numbering continuing through the posterior, dorsal, and anterior surfaces. Row 2 has been replaced by the transverse bristle rows.
Identifier: FBbt:00004452
Parent terms: is a metathoracic tarsal bristle

Genes whose perturbation gives this phenotype (1):
- dachs (dachs): dachs<1> PMID:28304925
